CGNL1 (Homo sapiens): relations recorded in curated interaction databases

CGNL1 interacts with AFDN (BioGRID) [PMID 34079125]; APC (IntAct/BioGRID) [PMID 20936779]; ARF4 (BioGRID) [PMID 35844135]; ARPC1B (BioGRID) [PMID 36380368]; BCAR1 (IntAct) [PMID 28007913]; BICD1 (BioGRID) [PMID 28718761]; BMI1 (IntAct/BioGRID) [PMID 34316702]; CEP135 (BioGRID) [PMID 34079125]; CTNNB1 (BioGRID) [PMID 34079125]; DVL2 (BioGRID) [PMID 34299191]; EEF1G (IntAct/BioGRID) [PMID 30021884]; GRIPAP1 (IntAct/BioGRID) [PMID 28514442]; HMMR (IntAct/BioGRID) [PMID 28514442, 33961781]; HNRNPH1 (BioGRID) [PMID 26760575]; HOOK2 (IntAct) [PMID 34882091]; HSPA5 (IntAct/BioGRID) [PMID 30021884]; LZTS2 (BioGRID) [PMID 29395067]; NAA40 (BioGRID) [PMID 33916271]; NDE1 (IntAct/BioGRID) [PMID 28514442, 33961781]; NIN (BioGRID) [PMID 28718761]; NINL (BioGRID) [PMID 28718761]; PARP1 (BioGRID) [PMID 35013556]; PDIA5 (IntAct/BioGRID) [PMID 30021884]; RCN2 (IntAct/BioGRID) [PMID 30021884]; RYBP (IntAct) [PMID 34316702].
CGNL1 interacts with SASS6 (BioGRID) [PMID 34079125]; SFN (IntAct/BioGRID) [PMID 36931259]; STIL (BioGRID) [PMID 34079125]; SYNE3 (BioGRID) [PMID 34079125]; TJP1 (BioGRID) [PMID 34079125]; TP53 (BioGRID) [PMID 32807901]; TRAF7 (IntAct/BioGRID) [PMID 28514442, 33961781]; TRIM67 (BioGRID) [PMID 36215168]; TULP3 (BioGRID) [PMID 33187986]; USP7 (BioGRID) [PMID 36243803]; VIRMA (BioGRID) [PMID 29507755]; WNK1 (IntAct) [PMID 20936779]; YWHAB (IntAct/BioGRID) [PMID 28514442, 33961781, 36931259]; YWHAE (IntAct/BioGRID) [PMID 20936779, 36931259]; YWHAG (IntAct/BioGRID) [PMID 20936779, 28514442, 33961781, 36931259]; YWHAH (IntAct/BioGRID) [PMID 28514442, 33961781, 36931259]; YWHAQ (IntAct/BioGRID) [PMID 36931259]; YWHAZ (IntAct/BioGRID) [PMID 20936779, 36931259].